Organism: Gallus gallus
Source: Gene Ontology annotations
Aspect: cellular component
Evidence codes: IBA biological aspect of ancestor; IDA direct assay; IEA electronic annotation; ISA sequence alignment; ISS sequence or structural similarity

Genes annotated directly (10):
- ARC (activity regulated cytoskeleton associated protein): located in, ISS
- ZAP70 (zeta chain of T cell receptor associated protein kinase): colocalizes with, IEA
- CAPN2 (calpain 2): colocalizes with, IEA
- AGRN (agrin): located in, IDA (part of retinal ganglion cell; part of neuron projection) PMID:19139104
- TGFBR2 (transforming growth factor beta receptor 2): located in, ISS; IEA; ISA PMID:8167376
- CHP1 (calcineurin like EF-hand protein 1): is active in, IEA
- IL6ST (interleukin 6 signal transducer): is active in, IEA
- GRIP1 (glutamate receptor interacting protein 1): located in, ISS
- GPC1 (glypican 1): colocalizes with, IEA
- FYN (FYN proto-oncogene, Src family tyrosine kinase): colocalizes with, IEA | located in, IDA (part of retinal ganglion cell) PMID:19139104; IEA

Genes annotated directly: is active in, IBA (6):
- A0A3Q3ASC7
- CBL (Cbl proto-oncogene)
- CBLB (Cbl proto-oncogene B)
- CD24 (CD24 molecule)
- CD4 (CD4 molecule)
- DLC1 (DLC1 Rho GTPase activating protein)

Genes annotated directly: located in, IEA (91):
- TSTD1 (thiosulfate sulfurtransferase like domain containing 1)
- MAL (mal, T cell differentiation protein)
- FAIM2 (Fas apoptotic inhibitory molecule 2)
- SHH (sonic hedgehog)
- TRAF2 (TNF receptor associated factor 2)
- BACE1 (beta-secretase 1)
- CAV3 (caveolin 3)
- ARID3C (AT-rich interaction domain 3C)
- GPRC5B (G protein-coupled receptor class C group 5 member B)
- GDPD5 (glycerophosphodiester phosphodiesterase domain containing 5)
- PSEN1 (presenilin 1)
- TGFBR2L (transforming growth factor beta receptor 2 like)
- CAV2 (caveolin 2)
- DLL1 (delta like canonical Notch ligand 1)
- ABCA1 (ATP binding cassette subfamily A member 1)
- LOC378902 (death domain-containing tumor necrosis factor receptor superfamily member 23)
- EMP2
- JAK2 (Janus kinase 2)
- SLC1A1 (solute carrier family 1 member 1)
- TNFRSF11A (TNF receptor superfamily member 11a)
- TNR (tenascin R)
- KCNQ1 (potassium voltage-gated channel subfamily Q member 1)
- SLC1A2 (solute carrier family 1 member 2)
- HPSE (heparanase)
- ITGB2 (integrin subunit beta 2)
- SYNJ2 (synaptojanin 2)
- LRP6 (LDL receptor related protein 6)
- RTN4RL1 (reticulon 4 receptor like 1)
- TPP1 (tripeptidyl peptidase 1)
- EGFR (epidermal growth factor receptor)
- SMURF2 (SMAD specific E3 ubiquitin protein ligase 2)
- PODXL (podocalyxin like)
- PLPP1 (phospholipid phosphatase 1)
- NPC1 (NPC intracellular cholesterol transporter 1)
- PTRF (polymerase I and transcript release factor)
- ERLIN2
- CARD11 (caspase recruitment domain family member 11)
- GHSR (growth hormone secretagogue receptor)
- RHOQ (ras homolog family member Q)
- TEK (TEK receptor tyrosine kinase)
- PLPP3 (phospholipid phosphatase 3)
- PRKCDBP (protein kinase C delta binding protein)
- ADGRG1 (adhesion G protein-coupled receptor G1)
- MAL2 (mal, T-cell differentiation protein 2)
- STOM (stomatin)
- ORAI1 (ORAI calcium release-activated calcium modulator 1)
- HYAL2 (hyaluronidase 2)
- PIKFYVE (phosphoinositide kinase, FYVE-type zinc finger containing)
- LRRK2 (leucine rich repeat kinase 2)
- FURIN (furin, paired basic amino acid cleaving enzyme)
- CD36 (CD36 molecule)
- NPHS2 (NPHS2, podocin)
- DPP4 (dipeptidyl peptidase 4)
- ADCY8 (adenylate cyclase 8)
- MYO1C (myosin IC)
- PPP2CA (protein phosphatase 2 catalytic subunit alpha)
- PPT1 (palmitoyl-protein thioesterase 1)
- KCNE1 (potassium voltage-gated channel subfamily E regulatory subunit 1)
- SULF1 (sulfatase 1)
- ABCB1LA (ATP-binding cassette, sub-family B (MDR/TAP), member 1-like A)
- EPHB1 (EPH receptor B1)
- SDCBP (syndecan binding protein)
- RTN4RL2 (reticulon 4 receptor like 2)
- RTN4R (reticulon 4 receptor)
- PECAM1 (platelet and endothelial cell adhesion molecule 1)
- BCL10 (BCL10 immune signaling adaptor)
- NTSR1 (neurotensin receptor 1)
- PLSCR1 (phospholipid scramblase 1)
- ITGB1 (integrin subunit beta 1)
- ATP2B4
- DLG1 (discs large MAGUK scaffold protein 1)
- STOML2 (stomatin like 2)
- KDR (kinase insert domain receptor)
- FAM102A (family with sequence similarity 102 member A)
- PTPRC (protein tyrosine phosphatase, receptor type C)
- RFTN1
- PLCG2 (phospholipase C gamma 2)
- CTSD (cathepsin D)
- PI4K2A (phosphatidylinositol 4-kinase type 2 alpha)
- VDAC1 (voltage dependent anion channel 1)
- SLC6A4 (solute carrier family 6 member 4)
- DMD (dystrophin)
- ARID3A (AT-rich interaction domain 3A)
- ADAM17 (ADAM metallopeptidase domain 17)
- LAMTOR1 (late endosomal/lysosomal adaptor, MAPK and MTOR activator 1)
- SLC39A6 (solute carrier family 39 member 6)
- FYB2 (FYN binding protein 2)
- RAP2B (RAP2B, member of RAS oncogene family)
- LDHB (lactate dehydrogenase B)
- TRPC4 (transient receptor potential cation channel subfamily C member 4)
- NOS1 (nitric oxide synthase 1)

Genes annotated directly: located in, IEA; ISS (5):
BTK, CAV1, LCK, PARK7, TAOK3

Genes annotated directly: is active in, IBA | located in, IEA (6):
CD14, APP, CLN6, PAG1, THY1, FAS

Further genes annotated to more specific terms (45):
PACSIN2, PRKAR2A, TFPI, LOC107049991, CTNNA1, SMPD2, PRKAR1A, KIF18A, PTCH1, CTNNB1, LOC107051846, LRP8, LIPE, VDR, NOS3, SMO, TRABD2B, SCARB1, ENTPD1, MURC, ADD2, NOS1AP, SKAP1, TRABD2A, CALHM1,
CDH2, KCNMA1, ADRA1D, HTR2A, A0A8V0Z6Z5, ADRA1B, AQP1, BMPR1A, BMPR2, INSR, BVES, PLPP2, RECK, MYO1A, CDH1, HCK, HAS2, SRC, CDH15, EZR

GO term: membrane raft
Any of the small (10-200 nm), heterogeneous, highly dynamic, sterol- and sphingolipid-enriched membrane domains that compartmentalize cellular processes. Small rafts can sometimes be stabilized to form larger platforms through protein-protein and protein-lipid interactions.
Identifier: GO:0045121
Synonyms: lipid raft
Parent terms: is a membrane microdomain
Child terms with annotated genes: plasma membrane raft (64)
